microRNA set: Lupus Erythematosus Systemic
Species: Mus musculus
Database: miEAA, miRWalk Diseases mature

microRNAs (1):
- mmu-miR-155-5p
